# tRNA import into mitochondrion

Organism: Arabidopsis thaliana
Source: Gene Ontology annotations
Aspect: biological process
Evidence codes: IEA electronic annotation; IGI genetic interaction

The process in which a tRNA is transported from the cytosol into the mitochondrial matrix.

Genes annotated directly (2):
- AT3G49560 (Mitochondrial import inner membrane translocase subunit Tim17/Tim22/Tim23 family protein): acts upstream of or within, IGI with AT5G24650 PMID:27789739 | involved in, IEA
- AT5G24650 (Mitochondrial import inner membrane translocase subunit Tim17/Tim22/Tim23 family protein): acts upstream of or within, IGI with AT3G49560 PMID:27789739 | involved in, IEA

Identifier: GO:0016031
Synonyms: cytoplasmic tRNA import into mitochondria; cytoplasmic tRNA transport into mitochondrion; cytoplasmic tRNA, mitochondrial import
Parent terms: is a RNA import into mitochondrion; is a tRNA transport
